# lactate catabolic process

Organism: Aspergillus nidulans FGSC A4
Source: Gene Ontology annotations
Aspect: biological process
Evidence codes: IBA biological aspect of ancestor

The chemical reactions and pathways resulting in the breakdown of lactate.

Genes annotated directly: involved in, IBA (5):
ANIA_01642, ANIA_04792, ANIA_07068, ANIA_08317, ANIA_09066

Identifier: GO:1903457
Synonyms: lactate breakdown; lactate catabolism; lactate degradation
Parent terms: is a lactate metabolic process; is a monocarboxylic acid catabolic process
